regulation of transcription-coupled nucleotide-excision repair
Macaca mulatta, Gene Ontology annotations

Any process that modulates the frequency, rate, or extent of the nucleotide-excision repair process that carries out preferential repair of DNA lesions on the actively transcribed strand of the DNA duplex. In addition, the transcription-coupled nucleotide-excision repair pathway is required for the recognition and repair of a small subset of lesions that are not recognized by the global genome nucleotide excision repair pathway.

Identifier: GO:0090262
Parent terms: is a regulation of nucleotide-excision repair
Regulates: regulates transcription-coupled nucleotide-excision repair
Aspect: biological process
Evidence codes: IEA electronic annotation

Genes annotated directly (1):
- ERCC8 (ERCC excision repair 8, CSA ubiquitin ligase complex subunit): involved in, IEA
